# Hurthle Cell Tumor

Organism: Homo sapiens
Source: Enrichr library DisGeNET
Set type: genes associated with a disease
Resource: https://www.disgenet.org

Genes (84):
- GAPDH (glyceraldehyde-3-phosphate dehydrogenase)
- DERL1 (derlin 1)
- TFEB (transcription factor EB)
- BHD
- S100A1 (S100 calcium binding protein A1)
- MIR155 (microRNA 155)
- VHL (von Hippel-Lindau tumor suppressor)
- MIR203A (microRNA 203a)
- ZFP42 (ZFP42 zinc finger protein)
- KRT19 (keratin 19)
- KLK7 (kallikrein related peptidase 7)
- MIR221 (microRNA 221)
- CD9 (CD9 molecule)
- PAX2 (paired box 2)
- AMACR (alpha-methylacyl-CoA racemase)
- TERT (telomerase reverse transcriptase)
- MST1 (macrophage stimulating 1)
- VCAM1 (vascular cell adhesion molecule 1)
- VEGFA (vascular endothelial growth factor A)
- VIM (vimentin)
- MST1R (macrophage stimulating 1 receptor)
- REXO1 (RNA exonuclease 1 homolog)
- MAL2 (mal, T cell differentiation protein 2)
- SMYD2 (SET and MYND domain containing 2)
- HYAL4 (hyaluronidase 4)
- EGFR (epidermal growth factor receptor)
- BRAF (B-Raf proto-oncogene, serine/threonine kinase)
- CLDN8 (claudin 8)
- CD82 (CD82 molecule)
- PRKN (parkin RBR E3 ubiquitin protein ligase)
- ATG7 (autophagy related 7)
- VDR (vitamin D receptor)
- MIR21 (microRNA 21)
- CLDN7 (claudin 7)
- HMMR (hyaluronan mediated motility receptor)
- POMC (proopiomelanocortin)
- ENO1 (enolase 1)
- ESR1 (estrogen receptor 1)
- TGFA (transforming growth factor alpha)
- KRT7 (keratin 7)
- MIR139 (microRNA 139)
- FLCN (folliculin)
- MCM2 (minichromosome maintenance complex component 2)
- PRL (prolactin)
- BRD2 (bromodomain containing 2)
- FGFR2 (fibroblast growth factor receptor 2)
- PVALB (parvalbumin)
- ENC1 (ectodermal-neural cortex 1)
- DES (desmin)
- MIR210 (microRNA 210)
- CD44 (CD44 molecule (IN blood group))
- CCND1 (cyclin D1)
- MIR141 (microRNA 141)
- XRCC1 (X-ray repair cross complementing 1)
- GAS6 (growth arrest specific 6)
- TBC1D9 (TBC1 domain family member 9)
- KRAS (KRas proto-oncogene, GTPase)
- MDH1 (malate dehydrogenase 1)
- MSMB (microseminoprotein beta)
- ABCB1 (ATP binding cassette subfamily B member 1)
- MAX (MYC associated transcriptional regulator X)
- TMPRSS13 (transmembrane serine protease 13)
- MIR200C (microRNA 200c)
- SLC2A2 (solute carrier family 2 member 2)
- BCL2 (BCL2 apoptosis regulator)
- CDH1 (cadherin 1)
- CDC73 (cell division cycle 73)
- TP53 (tumor protein p53)
- PTHLH (parathyroid hormone like hormone)
- RASSF1 (Ras association domain family member 1)
- PTGS2 (prostaglandin-endoperoxide synthase 2)
- LMLN (leishmanolysin like peptidase)
- MIR200B (microRNA 200b)
- SLC2A1 (solute carrier family 2 member 1)
- DEFB1 (defensin beta 1)
- GPI (glucose-6-phosphate isomerase)
- ANGPTL4 (angiopoietin like 4)
- KIT (KIT proto-oncogene, receptor tyrosine kinase)
- SLC2A4 (solute carrier family 2 member 4)
- NR3C1 (nuclear receptor subfamily 3 group C member 1)
- SLC25A5 (solute carrier family 25 member 5)
- MITF (melanocyte inducing transcription factor)
- NDUFA13 (NADH:ubiquinone oxidoreductase subunit A13)
- SCG3 (secretogranin III)
